seminiferous tubule development
Gallus gallus, Gene Ontology annotations

The reproductive developmental process whose specific outcome is the progression of the seminiferous tubule over time, from its formation to the mature structure. Seminiferous tubules are ducts located in the testicles, and are the specific location of meiosis, and the subsequent creation of gametes, namely spermatozoa.

Identifier: GO:0072520
Parent terms: is a tube development; is a reproductive structure development; is a animal gross anatomical part developmental process; part of male gonad development
Aspect: biological process
Evidence codes: IEA electronic annotation; NAS non-traceable author statement

Genes annotated directly (2):
- DMRT1 (doublesex and mab-3 related transcription factor 1): involved in, NAS PMID:16005453
- ADGRG1 (adhesion G protein-coupled receptor G1): involved in, IEA
